R3hdm1
Mus musculus, miEAA, miRTarBase mature

microRNAs (3):
mmu-miR-9-5p mmu-miR-149-5p mmu-miR-541-5p
